Set: nitriles
Species: Homo sapiens
Database: Harmonizome dataset Phosphosite Textmining Biological Term Annotations
Set type: biological term
Association: protein-biological term associations by occurrence of biological term in abstracts of publications describing phosphosite on protein
Measurement: association by text-mining

Genes (73):
AKT1, AKT2, AR, ATP1A1, BAD, BRAF, CACNA1B, CACNB1, CALD1, CCNB1, CDK2, CDKN1B, CLDN16, CREB1, EEF2, EGFR, EIF2B5, ESR1, EXOC7, FADD, FLNA, FLT3, FOS, GAB1, GATA4,
GORASP2, GSK3A, GSK3B, H3-3A, IL6ST, IRS1, JAK2, JUN, KCND2, MAP2K1, MAPK1, MAPK14, MAPK3, MAPK7, NFKBIA, NOS3, NOX5, NR1I3, NTRK1, PDPK1, PGR, PLA2G4A, PRDX6, PRKAA1, PRKAA2,
PRKCD, PTK2, RAF1, RB1, RELA, RPS6, RPS6KA1, RPS6KA5, RPS6KA6, RPS6KB1, RPS6KB2, RUNX2, SCNN1B, SLC9A1, SRC, SREBF1, SREBF2, STAT3, STMN1, TH, TP53, TP63, ZC3HC1
